Organism: Homo sapiens
Source: Harmonizome dataset DISEASES Text-mining Gene-Disease Association Evidence Scores
Set type: disease
Association: gene-disease associations from automated text-mining of biomedical literature
Measurement: association by text-mining

Genes (137):
- COCH (cochlin)
- AQP2 (aquaporin 2)
- PDZK1IP1 (PDZK1 interacting protein 1)
- HASPIN (histone H3 associated protein kinase)
- OTOP1 (otopetrin 1)
- HHLA1 (HHLA1 neighbor of OC90)
- AQP6 (aquaporin 6)
- AQP7 (aquaporin 7)
- CLDN9 (claudin 9)
- AVP (arginine vasopressin)
- PHEX (phosphate regulating endopeptidase X-linked)
- HSPA4L (heat shock protein family A (Hsp70) member 4 like)
- AQP5 (aquaporin 5)
- UBIAD1 (UbiA prenyltransferase domain containing 1)
- HSPA4 (heat shock protein family A (Hsp70) member 4)
- KCNJ14 (potassium inwardly rectifying channel subfamily J member 14)
- DNAH8 (dynein axonemal heavy chain 8)
- SCNN1A (sodium channel epithelial 1 subunit alpha)
- OCM2 (oncomodulin 2)
- OCM (oncomodulin)
- TLR10 (toll like receptor 10)
- PTGFR (prostaglandin F receptor)
- CBLN1 (cerebellin 1 precursor)
- AMER1 (APC membrane recruitment protein 1)
- PDE8A (phosphodiesterase 8A)
- SGSM3 (small G protein signaling modulator 3)
- SLC26A4 (solute carrier family 26 member 4)
- CRLF1 (cytokine receptor like factor 1)
- KCNJ9 (potassium inwardly rectifying channel subfamily J member 9)
- SH3RF1 (SH3 domain containing ring finger 1)
- KCNJ4 (potassium inwardly rectifying channel subfamily J member 4)
- TOMM20 (translocase of outer mitochondrial membrane 20)
- AQP1 (aquaporin 1 (Colton blood group))
- KCNJ16 (potassium inwardly rectifying channel subfamily J member 16)
- MRI1 (methylthioribose-1-phosphate isomerase 1)
- ASPSCR1 (ASPSCR1 tether for SLC2A4, UBX domain containing)
- BTG3 (BTG anti-proliferation factor 3)
- UNK (unk zinc finger)
- CLDN14 (claudin 14)
- FBXO2 (F-box protein 2)
- PDE9A (phosphodiesterase 9A)
- PDE8B (phosphodiesterase 8B)
- CLDN2 (claudin 2)
- KCNE3 (potassium voltage-gated channel subfamily E regulatory subunit 3)
- AQP3 (aquaporin 3 (Gill blood group))
- CLDN6 (claudin 6)
- BIN2 (bridging integrator 2)
- NCS1 (neuronal calcium sensor 1)
- PRSS21 (serine protease 21)
- SLC43A2 (solute carrier family 43 member 2)
- AQP4 (aquaporin 4)
- HAND1 (heart and neural crest derivatives expressed 1)
- FBXW2 (F-box and WD repeat domain containing 2)
- KCNQ4 (potassium voltage-gated channel subfamily Q member 4)
- PDE10A (phosphodiesterase 10A)
- PATE1 (prostate and testis expressed 1)
- IARS1 (isoleucyl-tRNA synthetase 1)
- RGS5 (regulator of G protein signaling 5)
- DFFB (DNA fragmentation factor subunit beta)
- SLC50A1 (solute carrier family 50 member 1)
- ACRV1 (acrosomal vesicle protein 1)
- TNIP1 (TNFAIP3 interacting protein 1)
- EN1 (engrailed homeobox 1)
- TRIM37 (tripartite motif containing 37)
- CACNA1F (calcium voltage-gated channel subunit alpha1 F)
- SP3 (Sp3 transcription factor)
- OMG (oligodendrocyte myelin glycoprotein)
- MPZ (myelin protein zero)
- NEDD4L (NEDD4 like E3 ubiquitin protein ligase)
- HSPA1B (heat shock protein family A (Hsp70) member 1B)
- KCNJ5 (potassium inwardly rectifying channel subfamily J member 5)
- CLDN11 (claudin 11)
- KCNJ8 (potassium inwardly rectifying channel subfamily J member 8)
- PIDD1 (p53-induced death domain protein 1)
- GJB2 (gap junction protein beta 2)
- CLEC3B (C-type lectin domain family 3 member B)
- KCNJ13 (potassium inwardly rectifying channel subfamily J member 13)
- SIK1 (salt inducible kinase 1)
- HPN (hepsin)
- KCNJ10 (potassium inwardly rectifying channel subfamily J member 10)
- P2RY2 (purinergic receptor P2Y2)
- SLC25A16 (solute carrier family 25 member 16)
- TLR8 (toll like receptor 8)
- KCNA1 (potassium voltage-gated channel subfamily A member 1)
- ADD1 (adducin 1)
- KCNJ2 (potassium inwardly rectifying channel subfamily J member 2)
- NID1 (nidogen 1)
- EFS (embryonal Fyn-associated substrate)
- OXTR (oxytocin receptor)
- IFT122 (intraflagellar transport 122)
- TSPO (translocator protein)
- NCOA1 (nuclear receptor coactivator 1)
- NFKB1 (nuclear factor kappa B subunit 1)
- ACKR5 (atypical chemokine receptor 5)
- PDE4D (phosphodiesterase 4D)
- IRF7 (interferon regulatory factor 7)
- PNOC (prepronociceptin)
- ALB (albumin)
- MYO7A (myosin VIIA)
- SLC1A3 (solute carrier family 1 member 3)
- ARHGEF1 (Rho guanine nucleotide exchange factor 1)
- A1BG (alpha-1-B glycoprotein)
- CASP3 (caspase 3)
- HSPA1A (heat shock protein family A (Hsp70) member 1A)
- SGK1 (serum/glucocorticoid regulated kinase 1)
- ACTB (actin beta)
- TNFAIP3 (TNF alpha induced protein 3)
- CLDN4 (claudin 4)
- ATP12A (ATPase H+/K+ transporting non-gastric alpha2 subunit)
- ATP4A (ATPase H+/K+ transporting subunit alpha)
- SLC12A3 (solute carrier family 12 member 3)
- HLA-DPB1 (major histocompatibility complex, class II, DP beta 1)
- ACTG1 (actin gamma 1)
- CASP7 (caspase 7)
- GAD1 (glutamate decarboxylase 1)
- NDUFS7 (NADH:ubiquinone oxidoreductase core subunit S7)
- PRDX5 (peroxiredoxin 5)
- HLA-DRB4 (major histocompatibility complex, class II, DR beta 4)
- HSD11B1 (hydroxysteroid 11-beta dehydrogenase 1)
- ANXA1 (annexin A1)
- HLA-DRB5 (major histocompatibility complex, class II, DR beta 5)
- CCL20 (C-C motif chemokine ligand 20)
- LRP5 (LDL receptor related protein 5)
- FLNA (filamin A)
- CETP (cholesteryl ester transfer protein)
- F11R (F11 receptor)
- BCR (BCR activator of RhoGEF and GTPase)
- CACNA1A (calcium voltage-gated channel subunit alpha1 A)
- C4A (complement C4A (Chido/Rodgers blood group))
- HSD11B2 (hydroxysteroid 11-beta dehydrogenase 2)
- VCAM1 (vascular cell adhesion molecule 1)
- OAT (ornithine aminotransferase)
- HLA-DQB3 (major histocompatibility complex, class II, DQ beta 3)
- REN (renin)
- PTPN22 (protein tyrosine phosphatase non-receptor type 22)
- KMT2A (lysine methyltransferase 2A)
- FBL (fibrillarin rRNA 2'-O-methyltransferase)

Set: peripheral vertigo
